# detection of molecule of fungal origin

Organism: Homo sapiens
Source: Gene Ontology annotations
Aspect: biological process
Evidence codes: IDA direct assay; IEA electronic annotation; ISS sequence or structural similarity

The series of events in which a stimulus from a molecule of fungal origin is received and converted into a molecular signal.

Genes annotated directly (1):
- CLEC7A (C-type lectin domain containing 7A): involved in, IDA (occurs in dendritic cell; occurs in macrophage) in interaction with taxon 5476 PMID:19358895; ISS; IEA

Identifier: GO:0032491
Synonyms: detection of fungal associated molecule; detection of fungus associated molecule
Parent terms: is a response to molecule of fungal origin; is a detection of chemical stimulus; is a detection of external biotic stimulus
